Set: GOBP_REGULATION_OF_OSTEOCLAST_DIFFERENTIATION
Species: Mus musculus
Database: MSigDB 2026.2.Mm, GO biological process
Description: regulation of osteoclast differentiation
Exact source: GO:0045670

Members (90):
- Notch2 (notch 2)
- Inpp4b (inositol polyphosphate-4-phosphatase, type II)
- Klf10 (Kruppel-like transcription factor 10)
- Mitf (melanogenesis associated transcription factor)
- Tnfrsf11b (tumor necrosis factor receptor superfamily, member 11b (osteoprotegerin))
- Nedd9 (neural precursor cell expressed, developmentally down-regulated gene 9)
- Ocstamp (osteoclast stimulatory transmembrane protein)
- Il23a (interleukin 23, alpha subunit p19)
- Fbn1 (fibrillin 1)
- Car2
- Clec2i (C-type lectin domain family 2, member i)
- Ccr1l1 (C-C motif chemokine receptor 1 like 1)
- Nf1 (neurofibromin 1)
- Ifnb1 (interferon beta 1, fibroblast)
- Dlk1 (delta like non-canonical Notch ligand 1)
- Tnfaip6 (tumor necrosis factor alpha induced protein 6)
- Tnfrsf11a (tumor necrosis factor receptor superfamily, member 11a, NFKB activator)
- Pik3r1 (phosphoinositide-3-kinase regulatory subunit 1)
- Asxl2 (ASXL transcriptional regulator 2)
- Gpr137b (G protein-coupled receptor 137B)
- Gsk3b (glycogen synthase kinase 3 beta)
- Ltf (lactotransferrin)
- Lrrc17 (leucine rich repeat containing 17)
- Tyrobp (TYRO protein tyrosine kinase binding protein)
- Gpr55 (G protein-coupled receptor 55)
- Ceacam1 (CEA cell adhesion molecule 1)
- Pou4f1 (POU domain, class 4, transcription factor 1)
- Ctnnb1 (catenin beta 1)
- Csf1 (colony stimulating factor 1 (macrophage))
- Tob2 (transducer of ERBB2, 2)
- Tnf (tumor necrosis factor)
- Ccl5 (C-C motif chemokine ligand 5)
- Gnas (GNAS complex locus)
- Fos (Fos proto-oncogene, AP-1 transcription factor subunit)
- Creb1 (cAMP responsive element binding protein 1)
- Tm4sf19 (transmembrane 4 L six family member 19)
- Gpr137 (G protein-coupled receptor 137)
- Ppargc1b (peroxisome proliferative activated receptor, gamma, coactivator 1 beta)
- Slc9b2 (solute carrier family 9, subfamily B (NHA2, cation proton antiporter 2), member 2)
- Pias3 (protein inhibitor of activated STAT 3)
- Traf6 (TNF receptor-associated factor 6)
- Esrra (estrogen related receptor, alpha)
- Tnfsf11 (tumor necrosis factor (ligand) superfamily, member 11)
- Prxl2a (peroxiredoxin like 2A)
- Erfe (erythroferrone)
- Fshr (follicle stimulating hormone receptor)
- Pilrb1 (paired immunoglobin-like type 2 receptor beta 1)
- Tjp2 (tight junction protein 2)
- Rab44 (RAB44, member RAS oncogene family)
- Stac2 (SH3 and cysteine rich domain 2)
- Cebpb (CCAAT/enhancer binding protein beta)
- Ccl9 (C-C motif chemokine ligand 9)
- Gpr68 (G protein-coupled receptor 68)
- Ccl3 (C-C motif chemokine ligand 3)
- Apc (APC, WNT signaling pathway regulator)
- Csf1r (colony stimulating factor 1 receptor)
- Coro1c (coronin, actin binding protein 1C)
- Il20 (interleukin 20)
- Zbtb7a (zinc finger and BTB domain containing 7a)
- Tmem64 (transmembrane protein 64)
- Tcta (T cell leukemia translocation altered gene)
- Sfrp1 (secreted frizzled-related protein 1)
- Il12b (interleukin 12b)
- Calca (calcitonin/calcitonin-related polypeptide, alpha)
- Adam8 (a disintegrin and metallopeptidase domain 8)
- Fshb (follicle stimulating hormone beta)
- Ifng (interferon gamma)
- Il4 (interleukin 4)
- Fstl3 (follistatin-like 3)
- Il17a (interleukin 17A)
- Cldn18 (claudin 18)
- Trem2 (triggering receptor expressed on myeloid cells 2)
- Ccr1 (C-C motif chemokine receptor 1)
- Fgfr3 (fibroblast growth factor receptor 3)
- Rassf2 (Ras association (RalGDS/AF-6) domain family member 2)
- Clec2d (C-type lectin domain family 2, member d)
- Rptor (regulatory associated protein of MTOR, complex 1)
- Ubash3b (ubiquitin associated and SH3 domain containing, B)
- Mafb (MAF bZIP transcription factor B)
- Inpp5d (inositol polyphosphate-5-phosphatase D)
- Tmem178 (transmembrane protein 178)
- Mtor (mechanistic target of rapamycin kinase)
- Tfe3 (transcription factor E3)
- Cartpt (CART prepropeptide)
- Eeig1 (estrogen-induced osteoclastogenesis regulator 1)
- Pou4f2 (POU domain, class 4, transcription factor 2)
- Fbxw7 (F-box and WD-40 domain protein 7)
- Clec2g (C-type lectin domain family 2, member g)
- Ppp3ca (protein phosphatase 3, catalytic subunit, alpha isoform)
- Ninj1 (ninjurin 1)
